KPNA1
Homo sapiens, Harmonizome dataset Pathway Commons Protein-Protein Interactions

karyopherin alpha 1 (importin alpha 5). The transport of molecules between the nucleus and the cytoplasm in eukaryotic cells is mediated by the nuclear pore complex (NPC), which consists of 60-100 proteins. Small molecules (up to 70 kD) can pass through the nuclear pore by nonselective diffusion while larger molecules are transported by an active process. The protein encoded by this gene belongs to the importin alpha family, and is involved in nuclear protein import. This protein interacts with the recombination activating gene 1 (RAG1) protein and is a putative substrate of the RAG1 ubiquitin ligase. Alternative splicing results in multiple transcript variants. [provided by RefSeq, Nov 2012] (NCBI Entrez Gene Database, 3836)

Link: http://www.ncbi.nlm.nih.gov/gene/3836
Set type: interacting protein
Association: protein-protein associations from low-throughput or high-throughput protein-protein interaction data
Measurement: association by data aggregation

Genes (830):
AAAS, ABCF1, ABCF3, ACADM, ACIN1, ACTB, ACTL6A, ACTR1A, ACTR2, ADH5, ADNP, AFG2A, AFG2B, AHCYL1, AHCYL2, AHNAK, AICDA, ALB, ALDH16A1, ANAPC1, ANLN, ANP32A, ANP32B, ANXA7, AP1B1,
AP3B1, APBB1IP, API5, APPL1, AQR, ARAP1, ARCN1, ARF4, ARF5, ARFGEF2, ARHGEF1, ARHGEF2, ARID1A, ARID4A, ARID4B, ARID5B, ASPRV1, ATG7, ATM, ATR, ATRX, AURKA, AURKB, BABAM1, BANF1,
BAZ1A, BBX, BCAR3, BCAS2, BCL11A, BCL11B, BCL7C, BCLAF1, BEND3, BLM, BRCA1, BRD8, BRIX1, BRMS1, BRMS1L, BTAF1, BUB1, BUB1B, BUB3, BZW1, BZW2, C1QBP, CALML3, CALML5, CAND1,
CAPG, CAPZA1, CCNB1, CCNT1, CCT2, CCT3, CCT4, CCT5, CCT6A, CCT7, CCT8, CDC16, CDC23, CDC27, CDC5L, CDC73, CDK1, CDK12, CDK2AP1, CDK3, CDK9, CDKN1B, CDKN2AIP, CDSN, CDYL,
CGGBP1, CHD1L, CHD3, CHD4, CHD7, CHD8, CHEK1, CHERP, CKAP5, CLK3, CLP1, CNOT1, COIL, COPA, COPB1, COPB2, COPG1, COPG2, COPS3, COPS5, COPS6, CPNE3, CPSF1, CPSF2, CPSF3,
CPSF4, CPSF7, CRADD, CSE1L, CSK, CSNK1A1, CSNK2A1, CSNK2B, CSTF3, CTBP1, CTCF, CTNNA1, CTNNBL1, CTTN, CUL1, CUL3, CUL4B, DCAF1, DCAF10, DCAF6, DCAF8, DCTN1, DCTN2, DDX1, DDX17,
DDX19A, DDX19B, DDX21, DDX23, DDX39A, DDX39B, DDX3X, DDX41, DDX42, DDX46, DDX5, DEPDC7, DHX15, DHX30, DHX8, DHX9, DIAPH1, DIAPH3, DIDO1, DKC1, DMAP1, DNAJA1, DNAJB6, DNAJC13, DNM1L,
DNM2, DNTTIP1, DOCK1, DOCK2, DPF2, DRG1, DSC1, DSG1, DSP, DYNC1H1, DYNC1LI2, EBNA1BP2, EEF1A1, EEF1A1P5, EEF1A2, EEF1D, EEFSEC, EFTUD2, EGFR, EHD1, EHD4, EHMT2, EIF2S1, EIF2S2, EIF2S3,
EIF3E, EIF3G, EIF3H, EIF3I, EIF3L, EIF4A1, EIF4A3, EIF4G2, EIF5B, ELAVL1, EME1, EMSY, ENAH, EPPK1, EPS8L2, ERCC1, ERCC4, ESD, ETF1, ETV6, EXOC1, EXOC2, EXOC3, EXOC4, EXOC5,
EXOC7, EXOSC10, EXOSC6, F7, FABP5, FANCI, FASN, FBL, FEN1, FERMT1, FHOD1, FIP1L1, FKBP5, FLG, FOSL1, FUBP1, FUS, FYTTD1, G3BP2, GABPA, GAR1, GATAD1, GATAD2A, GATAD2B, GCN1,
GEMIN4, GID8, GNA14, GOPC, GPATCH4, GPATCH8, GRM1, GSDME, GSE1, GSPT1, GTF2I, GTF3C1, GTF3C2, GTF3C3, GTF3C4, GTPBP4, GULP1, H2AC19, H2AZ1, H2BC21, H3-3A, H3-4, H3-5, H3C15, H3C2,
H4C6, HBS1L, HDAC1, HDAC2, HDAC6, HDIP1, HDLBP, HECW2, HELLS, HIP1R, HIRA, HLTF, HMG20A, HMG20B, HMGA1, HNRNPA0, HNRNPA1, HNRNPA2B1, HNRNPA3, HNRNPAB, HNRNPC, HNRNPD, HNRNPF, HNRNPH1, HNRNPK,
HNRNPL, HNRNPM, HNRNPR, HNRNPU, HNRNPUL1, HP, HSP90AA1, HSP90AB1, HSP90B1, HSPA12A, HSPA4, HSPA5, HSPA8, HSPB1, HSPD1, HTATSF1, IDH2, IGHA1, IGHM, IGKV1-5, IGLC1, IK, IKZF1, IKZF2, IL1RAP,
ILF2, ILF3, ILK, ING1, ING2, INTS1, INTS12, INTS13, INTS3, IPO5, IPO7, IPO9, IQGAP1, ISG15, JUP, KCTD12, KDM1A, KDM5A, KEAP1, KHDRBS1, KIF11, KIF21A, KIF27, KIF2C, KIF4A,
KIFBP, KLHL7, KMT2D, KPNA2, KPNA3, KPNA4, KPNA5, KPNA6, KPNB1, KRT17, KRT4, KTI12, LARP1, LARP7, LBR, LDLRAP1, LEF1, LGALS7B, LIMCH1, LIMS1, LMNA, LMO4, LRRC1, LRRC40, LRRC47,
LRWD1, LUC7L2, LYAR, LYZ, MAD1L1, MAGED1, MAGED2, MAP2K2, MAP2K3, MAP2K7, MATR3, MBD2, MBD3, MDN1, MED4, MEPCE, METTL13, MIDEAS, MIER1, MIER2, MIER3, MKI67, MKLN1, MLH1, MLKL,
MORF4L1, MORF4L2, MRE11, MRTO4, MSH2, MSH3, MSH6, MTA1, MTA2, MTA3, MUS81, MVP, MYH11, MYH9, MYO15B, MYO1C, MYO5A, MYO5C, NACC1, NARS1, NBN, NCAPD2, NCAPD3, NCAPG, NCAPH,
NCOR1, NCOR2, NDC80, NELFB, NELFCD, NFIC, NHP2, NIBAN2, NIPBL, NOLC1, NONO, NOP10, NOP2, NOP53, NOP56, NOP58, NOSIP, NPM1, NR2C2, NR2F2, NR2F6, NRF1, NSF, NSUN5, NUCLEOLIN,
NUDC, NUF2, NUFIP1, NUP107, NUP133, NUP153, NUP155, NUP160, NUP188, NUP205, NUP210, NUP214, NUP35, NUP37, NUP42, NUP43, NUP50, NUP54, NUP58, NUP62, NUP85, NUP88, NUP93, NUP98, OLA1,
ORC2, ORC3, ORC4, OXSR1, PABPC1, PABPC4, PABPN1, PAK1, PAK4, PARP1, PARP4, PARVA, PARVB, PAX5, PAXIP1, PBRM1, PCBP2, PCF11, PDCD6IP, PDLIM7, PELP1, PFDN2, PFDN5, PFDN6, PFKM,
PFKP, PGAM5, PHF12, PHF21A, PHGDH, PHLPP1, PICALM, PIK3R4, PINX1, PKN2, PKP1, PKP3, PLEC, PLK1, PLRG1, PNMA2, PNN, POGZ, POLD1, POLE, POLR1C, POLR2A, POLR2E, POM121, PPAN,
PPP1CA, PPP2R1A, PPP2R1B, PPP2R3A, PRKAG1, PRKCI, PRKDC, PRMT1, PRPF19, PRPF31, PRPF40A, PRPF6, PRPF8, PSIP1, PSMB4, PSMC1, PSMC2, PSMC3, PSMC4, PSMC5, PSMC6, PSMD1, PSMD11, PSMD12, PSMD13,
PSMD2, PSMD3, PSME3, PTBP1, PUF60, PUM2, PURA, PWP1, PWWP2A, RACGAP1, RAD18, RAD21, RAD50, RAE1, RAG1, RAG2, RALY, RANBP2, RANBP9, RANGAP1, RB1, RBBP4, RBBP5, RBBP6, RBBP7,
RBM10, RBM14, RBM15, RBM17, RBM39, RBM4, RBM45, RBMX, RCOR1, RCOR2, RCOR3, RELB, RERE, RFC2, RFC3, RFC4, RFC5, RIF1, RING1, RIOK1, RNF2, ROCK2, RPL12, RPL13, RPL17,
RPL19, RPL22, RPL23A, RPL3, RPL31, RPL36, RPL4, RPL7A, RPL8, RPLP0, RPS14, RPS18, RPS19, RPS25, RPS27, RPS27L, RPS3, RPS6KA4, RPS6KB2, RREB1, RRP9, RSL1D1, RTCB, RUNX1T1, RUVBL1,
RUVBL2, S100A8, SAP130, SAP30, SAP30L, SART1, SART3, SCRIB, SCYL2, SEC23B, SEC31B, SEH1L, SEPTIN7, SEPTIN9, SERPINA1, SERPINB4, SERPINB5, SET, SETX, SF3A1, SF3A3, SF3B1, SF3B2, SF3B3, SF3B4,
SFPQ, SHOC2, SHROOM3, SIN3A, SIN3B, SINHCAF, SKP2, SLC25A13, SLC25A3, SLX1B, SLX4, SLX4IP, SMARCA2, SMARCA4, SMARCA5, SMARCAD1, SMARCB1, SMARCC1, SMARCC2, SMARCD1, SMARCE1, SMC1A, SMC2, SMC3, SMC4,
SMCHD1, SMN2, SND1, SNRNP200, SNRNP40, SNRNP70, SNRPB, SNRPB2, SNRPD1, SNRPD2, SNRPD3, SNRPE, SNRPN, SNU13, SNUPN, SNW1, SPOP, SPTAN1, SPTBN1, SQSTM1, SRP19, SRP54, SRP68, SRP72, SRRM1,
SRRM2, SRSF1, SRSF11, SRSF2, SRSF3, SRSF5, SRSF6, SRSF7, SSB, STAG1, STAT1, STAT3, SUDS3, SUGT1, SUMO2, SUPV3L1, SYMPK, SYNCRIP, TAF12, TAF9, TAGLN2, TAOK1, TARDBP, TBL1XR1, TCP1,
TERF2, TERF2IP, TEX10, TF, TGM3, TGS1, THOC1, THOC2, THRAP3, TIAL1, TIMM44, TLN1, TMPO, TNPO3, TNRC18, TOP2A, TOX4, TP53, TP53BP1, TPR, TPX2, TRA2A, TRA2B, TRAP1, TRERF1,
TRIM28, TRIP12, TRIP13, TRMT61A, TRUB1, TSG101, TSPYL1, TTK, TUBA1C, TUBA3E, TUBA4A, TUBB, TUBB1, TUBB3, TUBB4B, TUBG1, TUBGCP2, TUBGCP3, TUFM, TWF1, TXNDC5, U2AF1, U2AF2, U2SURP, UBA5,
UBC, UBE2M, UBE2N, UBE2O, UBE2Q1, UBL4A, UBR5, UCHL5, UNC45A, UPF1, UPF2, URB1, USP1, USP39, USP4, USP48, USP7, USP9X, VASP, VBP1, VIM, VPS33B, VRK1, WAPL, WDR18,
WDR33, WDR43, WDR48, WDR5, WIZ, WRAP53, XPO6, XRCC6, XRN2, YBX3, YTHDC2, YWHAZ, YY1, ZBTB2, ZMYM2, ZMYM3, ZMYND8, ZNF217, ZNF326, ZNF512B, ZNF516, ZNF521, ZNF592, ZNF609, ZNF638,
ZNF687, ZNF827, ZNHIT3, ZNHIT6, ZYX
